# familial cold autoinflammatory syndrome 1

Organism: Danio rerio
Source: Alliance of Genome Resources disease annotations
Evidence codes: IEA electronic annotation

A familial cold autoinflammatory syndrome characterized by autosomal dominant inheritance that has material basis in heterozygous mutation in the NLRP gene on chromosome 1q44.

Associated genes (50):
- nlrc11 (NLR family, CARD domain containing 11): implicated via orthology, IEA based on NLRP3 (Hsa), Nlrp3 (Mmu)
- nlrc7 (NLR family CARD domain containing 7): implicated via orthology, IEA based on NLRP3 (Hsa), Nlrp3 (Mmu)
- nlrc8 (NLR family CARD domain containing 8): implicated via orthology, IEA based on NLRP3 (Hsa), Nlrp3 (Mmu)
- nlrc9 (NLR family CARD domain containing 9): implicated via orthology, IEA based on NLRP3 (Hsa), Nlrp3 (Mmu)
- nlrp12l (NLR family pyrin domain containing 12-like): implicated via orthology, IEA based on NLRP3 (Hsa), Nlrp3 (Mmu)
- nlrp3 (NLR family pyrin domain containing 3): implicated via orthology, IEA based on NLRP3 (Hsa), Nlrp3 (Mmu)
- nlrp3l2 (NLR family pyrin domain containing 3-like 2): implicated via orthology, IEA based on NLRP3 (Hsa), Nlrp3 (Mmu)
- rnh1 (ribonuclease/angiogenin inhibitor 1): implicated via orthology, IEA based on NLRP3 (Hsa), Nlrp3 (Mmu)
- si:ch211-114l13.1 (si:ch211-114l13.1): implicated via orthology, IEA based on Nlrp3 (Mmu)
- si:ch211-133h13.1 (si:ch211-133h13.1): implicated via orthology, IEA based on NLRP3 (Hsa), Nlrp3 (Mmu)
- si:ch211-149a19.3 (si:ch211-149a19.3): implicated via orthology, IEA based on NLRP3 (Hsa), Nlrp3 (Mmu)
- si:ch211-15j1.1 (si:ch211-15j1.1): implicated via orthology, IEA based on Nlrp3 (Mmu)
- si:ch211-15j1.5 (si:ch211-15j1.5): implicated via orthology, IEA based on Nlrp3 (Mmu)
- si:ch211-181d7.1 (si:ch211-181d7.1): implicated via orthology, IEA based on NLRP3 (Hsa), Nlrp3 (Mmu)
- si:ch211-181d7.2 (si:ch211-181d7.2): implicated via orthology, IEA based on NLRP3 (Hsa), Nlrp3 (Mmu)
- si:ch211-187g4.1 (si:ch211-187g4.1): implicated via orthology, IEA based on NLRP3 (Hsa), Nlrp3 (Mmu)
- si:ch211-196h16.5 (si:ch211-196h16.5): implicated via orthology, IEA based on NLRP3 (Hsa), Nlrp3 (Mmu)
- si:ch211-197e7.1 (si:ch211-197e7.1): implicated via orthology, IEA based on Nlrp3 (Mmu)
- si:ch211-207e19.2 (si:ch211-207e19.2): implicated via orthology, IEA based on NLRP3 (Hsa), Nlrp3 (Mmu)
- si:ch211-213a13.5 (si:ch211-213a13.5): implicated via orthology, IEA based on Nlrp3 (Mmu)
- si:ch211-226o13.1 (si:ch211-226o13.1): implicated via orthology, IEA based on NLRP3 (Hsa), Nlrp3 (Mmu)
- si:ch211-232d10.1 (si:ch211-232d10.1): implicated via orthology, IEA based on Nlrp3 (Mmu)
- si:ch211-278p9.2 (si:ch211-278p9.2): implicated via orthology, IEA based on Nlrp3 (Mmu)
- si:ch211-76m11.3 (si:ch211-76m11.3): implicated via orthology, IEA based on NLRP3 (Hsa), Nlrp3 (Mmu)
- si:ch73-168d20.1 (si:ch73-168d20.1): implicated via orthology, IEA based on Nlrp3 (Mmu)
- si:ch73-236c18.2 (si:ch73-236c18.2): implicated via orthology, IEA based on Nlrp3 (Mmu)
- si:ch73-236c18.5 (si:ch73-236c18.5): implicated via orthology, IEA based on Nlrp3 (Mmu)
- si:ch73-24k9.2 (si:ch73-24k9.2): implicated via orthology, IEA based on NLRP3 (Hsa), Nlrp3 (Mmu)
- si:ch73-286h23.3 (si:ch73-286h23.3): implicated via orthology, IEA based on NLRP3 (Hsa), Nlrp3 (Mmu)
- si:ch73-50f9.4 (si:ch73-50f9.4): implicated via orthology, IEA based on Nlrp3 (Mmu)
- si:dkey-11n14.1 (si:dkey-11n14.1): implicated via orthology, IEA based on NLRP3 (Hsa), Nlrp3 (Mmu)
- si:dkey-121n8.5 (si:dkey-121n8.5): implicated via orthology, IEA based on NLRP3 (Hsa), Nlrp3 (Mmu)
- si:dkey-121n8.7 (si:dkey-121n8.7): implicated via orthology, IEA based on NLRP3 (Hsa), Nlrp3 (Mmu)
- si:dkey-165e24.1 (si:dkey-165e24.1): implicated via orthology, IEA based on NLRP3 (Hsa), Nlrp3 (Mmu)
- si:dkey-165o8.1 (si:dkey-165o8.1): implicated via orthology, IEA based on Nlrp3 (Mmu)
- si:dkey-178j11.5 (si:dkey-178j11.5): implicated via orthology, IEA based on Nlrp3 (Mmu)
- si:dkey-222h21.3 (si:dkey-222h21.3): implicated via orthology, IEA based on Nlrp3 (Mmu)
- si:dkey-222h21.4 (si:dkey-222h21.4): implicated via orthology, IEA based on Nlrp3 (Mmu)
- si:dkey-222h21.5 (si:dkey-222h21.5): implicated via orthology, IEA based on Nlrp3 (Mmu)
- si:dkey-230i18.2 (si:dkey-230i18.2): implicated via orthology, IEA based on NLRP3 (Hsa), Nlrp3 (Mmu)
- si:dkey-23k10.2 (si:dkey-23k10.2): implicated via orthology, IEA based on NLRP3 (Hsa), Nlrp3 (Mmu)
- si:dkey-257e4.2 (si:dkey-257e4.2): implicated via orthology, IEA based on Nlrp3 (Mmu)
- si:dkey-26m3.3 (si:dkey-26m3.3): implicated via orthology, IEA based on NLRP3 (Hsa), Nlrp3 (Mmu)
- si:dkey-71l4.3 (si:dkey-71l4.3): implicated via orthology, IEA based on NLRP3 (Hsa), Nlrp3 (Mmu)
- si:dkey-71l4.4 (si:dkey-71l4.4): implicated via orthology, IEA based on NLRP3 (Hsa), Nlrp3 (Mmu)
- si:dkey-7i4.1 (si:dkey-7i4.1): implicated via orthology, IEA based on NLRP3 (Hsa)
- si:dkey-82i20.1 (si:dkey-82i20.1): implicated via orthology, IEA based on NLRP3 (Hsa), Nlrp3 (Mmu)
- si:dkeyp-100h4.1 (si:dkeyp-100h4.1): implicated via orthology, IEA based on NLRP3 (Hsa), Nlrp3 (Mmu)
- si:dkeyp-15a6.2 (si:dkeyp-15a6.2): implicated via orthology, IEA based on NLRP3 (Hsa), Nlrp3 (Mmu)
- si:dkeyp-77c4.1 (si:dkeyp-77c4.1): implicated via orthology, IEA based on NLRP3 (Hsa)

Identifier: DOID:0090062
Synonyms: CAPS1; CRYOPYRIN-ASSOCIATED PERIODIC SYNDROME 1; FCAS1
Parent terms: is a autosomal dominant disease; is a familial cold autoinflammatory syndrome
